LIG3 (Homo sapiens): relations recorded in curated interaction databases

LIG3 interacts with A1BG (BIND) [PMID 15260972]; ABL1 (IntAct) [PMID 17474147]; ACE2 (BioGRID) [PMID 34709727]; AIM2 (IntAct/BioGRID) [PMID 25665578]; APEX1 (BioGRID) [PMID 34079125]; APLF (IntAct/BioGRID) [PMID 17396150, 26186194, 28514442, 33961781]; APP (BioGRID) [PMID 21832049]; APTX (BioGRID) [PMID 15367657, 33961781]; AR (BioGRID) [PMID 35785414]; ATXN3 (BioGRID) [PMID 30994454]; BAP1 (BioGRID) [PMID 35446349]; BAX (IntAct/BioGRID) [PMID 26496610]; BIRC3 (BioGRID) [PMID 30948266]; BMI1 (IntAct) [PMID 34316702]; BRD2 (BioGRID) [PMID 30554943]; BRD3 (BioGRID) [PMID 30554943]; BRD4 (BioGRID) [PMID 30554943, 31239290, 32416067]; BRD7 (BioGRID) [PMID 30940648]; BTF3 (BioGRID) [PMID 33644029]; C6orf62 (BioGRID) [PMID 33961781]; CALML3 (BioGRID) [PMID 33961781]; CBX1 (IntAct/BioGRID) [PMID 26496610]; CBX3 (BioGRID) [PMID 34079125]; CBX8 (IntAct/BioGRID) [PMID 21282530]; CCDC8 (BioGRID) [PMID 24711643].
LIG3 interacts with CCT8L2 (BioGRID) [PMID 33961781]; CENPA (BioGRID) [PMID 34079125]; CFTR (IntAct) [PMID 36012204]; CHD3 (BioGRID) [PMID 28977666]; CHD4 (BioGRID) [PMID 28977666]; CIC (BioGRID) [PMID 29844126]; CIT (BioGRID) [PMID 31586073]; CLEC4D (BioGRID) [PMID 34709727]; CLEC4E (BioGRID) [PMID 34709727]; CLPX (BioGRID) [PMID 26186194]; CMTR1 (BioGRID) [PMID 33961781]; CRBN (BioGRID) [PMID 24292625]; CRK (IntAct) [PMID 17474147]; CSNK2B (BioGRID) [PMID 33961781]; CTNNB1 (BioGRID) [PMID 27684187]; DDX23 (BioGRID) [PMID 34079125]; EED (BioGRID) [PMID 24457600]; EMC2 (IntAct/BioGRID) [PMID 26496610]; EMX2 (BioGRID) [PMID 33961781]; EPHB4 (IntAct/BioGRID) [PMID 35384245]; ERBB4 (IntAct) [PMID 31585087]; ESR2 (BioGRID) [PMID 29509190]; EXOSC4 (IntAct/BioGRID) [PMID 26496610]; EZH2 (BioGRID) [PMID 27634302]; FGFR2 (IntAct) [PMID 31585087].
LIG3 interacts with FGFR3 (IntAct) [PMID 31585087]; FLT3 (IntAct) [PMID 31585087]; FMC1 (IntAct/BioGRID) [PMID 26186194, 28514442]; FMO2 (BioGRID) [PMID 22242598]; FOXB1 (IntAct/BioGRID) [PMID 25609649]; FOXC1 (BioGRID) [PMID 34551306]; FOXD3 (IntAct/BioGRID) [PMID 25609649]; FOXE1 (IntAct/BioGRID) [PMID 25609649]; FOXK2 (IntAct/BioGRID) [PMID 25609649]; FOXP1 (IntAct/BioGRID) [PMID 25609649]; FTL (BioGRID) [PMID 33961781]; FURIN (BioGRID) [PMID 34709727]; GATA4 (IntAct/BioGRID) [PMID 35140242]; GRHL1 (IntAct) [PMID 35013237]; H1-0 (BioGRID) [PMID 35271311]; H2AB2 (BioGRID) [PMID 33961781]; H2AB3 (BioGRID) [PMID 33961781]; H2AC11 (BioGRID) [PMID 33961781]; H2AC13 (BioGRID) [PMID 33961781]; H2AC15 (BioGRID) [PMID 33961781]; H2AC16 (BioGRID) [PMID 33961781]; H2AC17 (BioGRID) [PMID 33961781]; H2AC20 (BioGRID) [PMID 33961781]; H2AC4 (BioGRID) [PMID 27248496, 33961781]; H2AC8 (BioGRID) [PMID 27248496, 33961781].
LIG3 interacts with H2AX (IntAct/BioGRID) [PMID 28514442, 33961781]; H2AZ1 (IntAct/BioGRID) [PMID 24463511, 35271311]; H2BC1 (IntAct/BioGRID) [PMID 26186194, 28514442, 33961781]; H2BC10 (IntAct/BioGRID) [PMID 25281560, 33961781, 34079125]; H2BC21 (BioGRID) [PMID 35271311]; H2BC26 (BioGRID) [PMID 33961781]; H2BC3 (BioGRID) [PMID 27248496]; H2BC4 (IntAct/BioGRID) [PMID 25281560, 33961781, 34079125]; H2BC6 (IntAct/BioGRID) [PMID 25281560, 33961781, 34079125]; H2BC7 (IntAct/BioGRID) [PMID 25281560, 33961781, 34079125]; H2BC8 (IntAct/BioGRID) [PMID 25281560, 33961781, 34079125]; H3-3A (BioGRID) [PMID 36089195]; H3-3B (BioGRID) [PMID 36089195]; H3C1 (IntAct/BioGRID) [PMID 25281560, 29568061, 33961781, 34079125, 36089195]; H3C10 (IntAct/BioGRID) [PMID 25281560, 29568061, 33961781, 34079125, 36089195]; H3C11 (IntAct/BioGRID) [PMID 25281560, 29568061, 33961781, 34079125, 36089195]; H3C12 (IntAct/BioGRID) [PMID 25281560, 29568061, 33961781, 34079125, 36089195]; H3C2 (IntAct/BioGRID) [PMID 25281560, 29568061, 33961781, 34079125, 36089195]; H3C3 (IntAct/BioGRID) [PMID 25281560, 29568061, 33961781, 34079125, 36089195]; H3C4 (IntAct/BioGRID) [PMID 25281560, 29568061, 33961781, 34079125, 36089195]; H3C6 (IntAct/BioGRID) [PMID 25281560, 29568061, 33961781, 34079125, 36089195]; H3C7 (IntAct/BioGRID) [PMID 25281560, 29568061, 33961781, 34079125, 36089195]; H3C8 (IntAct/BioGRID) [PMID 25281560, 29568061, 33961781, 34079125, 36089195]; H4C1 (BioGRID) [PMID 27248496, 30804502]; H4C11 (BioGRID) [PMID 27248496, 30804502].
LIG3 interacts with H4C12 (BioGRID) [PMID 27248496, 30804502]; H4C13 (BioGRID) [PMID 27248496, 30804502]; H4C14 (BioGRID) [PMID 27248496, 30804502]; H4C15 (BioGRID) [PMID 27248496, 30804502]; H4C16 (BioGRID) [PMID 27248496, 30804502]; H4C2 (BioGRID) [PMID 27248496, 30804502]; H4C3 (BioGRID) [PMID 27248496, 30804502]; H4C4 (BioGRID) [PMID 27248496, 30804502]; H4C5 (BioGRID) [PMID 27248496, 30804502]; H4C6 (BioGRID) [PMID 27248496, 30804502]; H4C8 (BioGRID) [PMID 27248496, 30804502]; H4C9 (BioGRID) [PMID 27248496, 30804502]; HDAC6 (BioGRID) [PMID 35676659]; HMGA1 (BioGRID) [PMID 35271311]; HMGA2 (BioGRID) [PMID 33961781]; HMGN5 (BioGRID) [PMID 35271311]; HNRNPCL2 (BioGRID) [PMID 33961781]; HSP90B1 (IntAct/BioGRID) [PMID 30021884]; HSPA5 (IntAct/BioGRID) [PMID 30021884]; HTT (BioGRID) [PMID 30994454]; IFI16 (BioGRID) [PMID 31665637]; IFITM1 (BioGRID) [PMID 34709727]; IFITM3 (BioGRID) [PMID 34709727]; INS (BioGRID) [PMID 32457219]; IRF2 (IntAct/BioGRID) [PMID 30833792].
LIG3 interacts with JMJD4 (IntAct/BioGRID) [PMID 26186194, 28514442]; JTB (HPRD) [PMID 12897160]; JUN (IntAct/BioGRID) [PMID 25609649]; KIF14 (BioGRID) [PMID 31586073]; KIF23 (BioGRID) [PMID 26344197, 31586073]; KIT (IntAct) [PMID 31585087]; LARS2 (IntAct/BioGRID) [PMID 28514442]; LMNA (IntAct/BioGRID) [PMID 29568061]; LRRK2 (IntAct) [PMID 31046837]; MACROD1 (IntAct/BioGRID) [PMID 28514442]; MALAT1 (BioGRID) [PMID 33030583]; MAPT (IntAct/BioGRID) [PMID 19014373]; MAX (IntAct/BioGRID) [PMID 25609649]; MDC1 (IntAct/BioGRID) [PMID 29656893]; MMGT1 (IntAct/BioGRID) [PMID 26496610]; MOV10 (BioGRID) [PMID 22658674]; MYC (BioGRID) [PMID 29467282]; MYCN (BioGRID) [PMID 35013218]; NAA40 (BioGRID) [PMID 33916271]; NBN (BioGRID) [PMID 15758953]; NCAPG (BioGRID) [PMID 16543152]; NDUFS6 (IntAct/BioGRID) [PMID 26186194, 28514442]; NEIL1 (BIND/BioGRID) [PMID 15260972, 33961781]; NF2 (BioGRID) [PMID 26549023]; NFATC1 (BioGRID) [PMID 27637333].
LIG3 interacts with NFATC2 (BioGRID) [PMID 27637333]; NKX2-1 (BioGRID) [PMID 28192407]; NR3C1 (BioGRID) [PMID 31182584]; NTRK1 (BioGRID) [PMID 25921289]; NUCKS1 (BioGRID) [PMID 35271311]; NUMA1 (BioGRID) [PMID 35271311]; NUP43 (BioGRID) [PMID 37689310]; NUPR1 (BioGRID) [PMID 32780723]; NXF1 (BioGRID) [PMID 22658674]; OGDHL (BioGRID) [PMID 33961781]; PARP1 (IntAct/BioGRID/HPRD) [PMID 12897160, 24778456, 34079125, 35013556, 35271311]; PARP2 (BioGRID) [PMID 33961781]; PAX5 (BioGRID) [PMID 25609649]; PDXK (BioGRID) [PMID 35831314]; PGR (IntAct) [PMID 33846359]; PIK3R1 (IntAct) [PMID 17474147]; PIPSL (BioGRID) [PMID 33961781]; PLCG1 (IntAct) [PMID 17474147]; PLEKHA4 (BioGRID) [PMID 31091453]; PML (BioGRID) [PMID 34795231]; PNKP (IntAct/BioGRID) [PMID 11163244, 17353931, 30994454, 33961781]; POLB (IntAct/BioGRID) [PMID 26186194, 28514442, 33961781, 35831314]; POLR1G (BioGRID) [PMID 34079125]; POLR2A (BioGRID) [PMID 30994454]; PPARG (BioGRID) [PMID 30699358].
LIG3 interacts with PRC1 (BioGRID) [PMID 31586073]; PREPL (IntAct/BioGRID) [PMID 26186194, 28514442]; PRKN (BioGRID) [PMID 35509820]; PSME3 (BioGRID) [PMID 26186194]; PTPN11 (IntAct) [PMID 31585087]; PTPRH (IntAct/BioGRID) [PMID 28330616]; PYCARD (IntAct/BioGRID) [PMID 24407287]; PYHIN1 (IntAct/BioGRID) [PMID 25665578]; QKI (BioGRID) [PMID 33961781]; RACGAP1 (BioGRID) [PMID 26344197]; RBPJ (BioGRID) [PMID 36129980]; RHOF (BioGRID) [PMID 31871319]; RNF123 (BioGRID) [PMID 29676528]; RNF146 (IntAct/BioGRID) [PMID 21799911, 26186194, 28514442, 33961781]; RNF166 (IntAct/BioGRID) [PMID 28514442]; RPA1 (BioGRID) [PMID 24332808, 26474068]; RPA2 (IntAct/BioGRID) [PMID 24332808, 26186194, 28514442, 33961781]; RPA3 (BioGRID) [PMID 24332808]; RPA4 (BioGRID) [PMID 33961781]; RPL31 (BioGRID) [PMID 34079125]; RPRD1B (BioGRID) [PMID 35831314]; RPS6 (BioGRID) [PMID 34079125]; RSAD1 (IntAct/BioGRID) [PMID 26186194, 28514442]; SDC3 (BioGRID) [PMID 28330616]; SLTM (IntAct) [PMID 31585087].
LIG3 interacts with SOX2 (BioGRID) [PMID 34732716]; SPC24 (IntAct/BioGRID) [PMID 26496610]; SRC (IntAct) [PMID 17474147]; SRF (IntAct) [PMID 35016035]; SSRP1 (BioGRID) [PMID 35271311]; ST7 (BioGRID) [PMID 33961781]; SUPT16H (BioGRID) [PMID 33961781]; SUZ12 (BioGRID) [PMID 27634302]; TAF1 (BIND) [PMID 12808131]; TCF7L2 (IntAct/BioGRID) [PMID 30833792]; TDP1 (BIND/IntAct/BioGRID/HPRD) [PMID 15744309, 24981860, 29523818, 33961781, 35271311]; TERF2IP (BioGRID) [PMID 34079125]; THRA (BioGRID) [PMID 17242407]; THRB (BioGRID) [PMID 17242407]; TIPARP (BioGRID) [PMID 35439318]; TK2 (BioGRID) [PMID 33961781]; TLX1 (IntAct/BioGRID) [PMID 35140242]; TMPO (IntAct/BioGRID) [PMID 26496610]; TNFRSF1B (BioGRID) [PMID 33961781]; TNIP1 (BioGRID) [PMID 36898370]; TOP1 (BioGRID) [PMID 35271311]; TOP3A (IntAct/BioGRID) [PMID 26186194, 28514442]; TOP3B (BioGRID) [PMID 34709727]; TP53 (BioGRID) [PMID 32807901]; TPT1 (BioGRID) [PMID 28846114].
LIG3 interacts with TRIM67 (BioGRID) [PMID 36215168]; UHRF2 (BioGRID) [PMID 34111398]; VIRMA (BioGRID) [PMID 29507755]; VPS29 (BioGRID) [PMID 35271311]; WDR76 (IntAct/BioGRID) [PMID 27248496, 28514442]; XRCC1 (IntAct/BioGRID/HPRD) [PMID 8264637, 9136882, 9705932, 11163244, 11352725, 11909950 and 10 more]; XRCC5 (BioGRID) [PMID 12897160]; XRCC6 (IntAct/BioGRID) [PMID 12897160, 28514442, 30585729, 33961781]; ZNF330 (BioGRID) [PMID 34079125]; ZRANB1 (BioGRID) [PMID 35944360].
LIG3 is in a complex with APLF (IntAct) [PMID 14681455, 21652643, 33087283, 34339737]; APTX (IntAct) [PMID 14681455, 21652643, 33087283, 34339737]; NEIL1 (CORUM) [PMID 15260972]; NEIL2 (CORUM) [PMID 16982218]; PARP1 (CORUM) [PMID 29632340]; PDXK (CORUM) [PMID 15260972, 16982218]; PNKP (IntAct/CORUM) [PMID 11163244, 14681455, 15744309, 21652643, 33087283, 34339737]; POLB (IntAct/CORUM) [PMID 11163244, 14681455, 15260972, 16982218, 21652643, 33087283 and 1 more]; TDP1 (IntAct/CORUM) [PMID 14681455, 15744309, 21652643, 33087283, 34339737]; XRCC1 (IntAct/CORUM) [PMID 7760816, 11163244, 14681455, 15141024, 15260972, 15744309 and 5 more].